Gene set: G25637MV
Species: Homo sapiens
Database: Enrichr library GlyGen Glycosylated Proteins 2022
Set type: proteins carrying a glycan
Resource: https://www.glygen.org/

Genes (62):
ANPEP APMAP ARSA ASPH ATP6AP1 CERS2 COL1A1 COL1A2 COL3A1 CPVL CREG1 CTSC CTSD CTSZ DSC2 ELANE ELL2 EPX ERLIN1 ERLIN2 FBN1 FBN2 FBN3 FKBP10 GAA
GNS HLA-DRA HSP90B1 HYOU1 IFI30 IGF2R ITGA3 ITGAV ITGB1 LAMP1 LAMP2 LYVE1 M6PR MAGEA2 MAN2B1 MIA3 MPL MPO NAGA NCAN OS9 P3H1 PCYOX1 PIGR PPT1
PSAP PTTG1IP RCN1 RPN2 SCGB2A2 SERPINH1 STIM1 TG THBS3 TMEM106B TMEM245 UGT8
